Organism: Homo sapiens
Source: Human Phenotype Ontology gene annotations

Genes with this phenotype in their diseases (51):
- CACNA1A (calcium voltage-gated channel subunit alpha1 A): Alternating hemiplegia of childhood (ORPHA:2131, frequent)
- SCN2A (sodium voltage-gated channel alpha subunit 2): Alternating hemiplegia of childhood (ORPHA:2131, frequent)
- ADCY6 (adenylate cyclase 6): lethal congenital contracture syndrome 8 (OMIM:616287)
- GRIN1 (glutamate ionotropic receptor NMDA type subunit 1): Bilateral generalized polymicrogyria (ORPHA:208447, occasional)
- TAF1 (TATA-box binding protein associated factor 1): X-linked intellectual disability-global development delay-facial dysmorphism-sacral caudal remnant syndrome (ORPHA:480907, frequent); intellectual developmental disorder, X-linked, syndromic 33 (OMIM:300966, 5/6)
- ATP1A2 (ATPase Na+/K+ transporting subunit alpha 2): Alternating hemiplegia of childhood (ORPHA:2131, frequent)
- TSEN15 (tRNA splicing endonuclease subunit 15): Pontocerebellar hypoplasia type 2 (ORPHA:2524, frequent)
- ABCD3 (ATP binding cassette subfamily D member 3): Oculopharyngodistal myopathy (ORPHA:98897, frequent)
- MTRFR (mitochondrial translation release factor in rescue): Combined oxidative phosphorylation defect type 7 (ORPHA:254930, occasional)
- IRF6 (interferon regulatory factor 6): Cleft lip/palate (ORPHA:199306, frequent)
- CNTNAP1 (contactin associated protein 1): lethal congenital contracture syndrome 7 (OMIM:616286)
- NECTIN1 (nectin cell adhesion molecule 1): Cleft lip/palate (ORPHA:199306, frequent)
- TSEN54 (tRNA splicing endonuclease subunit 54): Pontocerebellar hypoplasia type 2 (ORPHA:2524, frequent)
- RAI1 (retinoic acid induced 1): Potocki-Lupski syndrome (OMIM:610883); 17p11.2 microduplication syndrome (ORPHA:1713, frequent)
- RIC1 (RIC1 partner of RAB6A GEF complex): Cleft lip/palate (ORPHA:199306, frequent)
- ARHGEF38 (Rho guanine nucleotide exchange factor 38): Cleft lip/palate (ORPHA:199306, frequent)
- PDGFRA (platelet derived growth factor receptor alpha): Cleft lip/palate (ORPHA:199306, frequent)
- COBLL1 (cordon-bleu WH2 repeat protein like 1): Cleft lip/palate (ORPHA:199306, frequent)
- SLC1A3 (solute carrier family 1 member 3): Alternating hemiplegia of childhood (ORPHA:2131, frequent)
- HTT (huntingtin): Huntington disease (ORPHA:399, occasional)
- NUTM2B-AS1 (NUTM2B antisense RNA 1): Oculopharyngodistal myopathy (ORPHA:98897, frequent)
- NOTCH2NLC (notch 2 N-terminal like C): Oculopharyngodistal myopathy (ORPHA:98897, frequent)
- DLX4 (distal-less homeobox 4): Cleft lip/palate (ORPHA:199306, frequent)
- MT-TL2 (mitochondrially encoded tRNA leucine 2 (CUN)): Alternating hemiplegia of childhood (ORPHA:2131, frequent)
- MSX1 (msh homeobox 1): Cleft lip/palate (ORPHA:199306, frequent)
- SEPSECS (Sep (O-phosphoserine) tRNA:Sec (selenocysteine) tRNA synthase): Pontocerebellar hypoplasia type 2 (ORPHA:2524, frequent)
- UBB (ubiquitin B): Cleft velum (ORPHA:99772, frequent)
- SLC2A3 (solute carrier family 2 member 3): Huntington disease (ORPHA:399, occasional)
- EXOSC9 (exosome component 9): pontocerebellar hypoplasia, type 1D (OMIM:618065)
- TSEN34 (tRNA splicing endonuclease subunit 34): Pontocerebellar hypoplasia type 2 (ORPHA:2524, frequent)
- TANGO2 (transport and golgi organization 2 homolog): recurrent metabolic encephalomyopathic crises-rhabdomyolysis-cardiac arrhythmia-intellectual disability syndrome (OMIM:616878)
- TSEN2 (tRNA splicing endonuclease subunit 2): Pontocerebellar hypoplasia type 2 (ORPHA:2524, frequent)
- ZNF699 (zinc finger protein 699): DEGCAGS syndrome (OMIM:619488, 1/13)
- DLG1 (discs large MAGUK scaffold protein 1): Cleft lip/palate (ORPHA:199306, frequent)
- FLCN (folliculin): Potocki-Lupski syndrome (OMIM:610883)
- RHOBTB2 (Rho related BTB domain containing 2): Alternating hemiplegia of childhood (ORPHA:2131, frequent)
- ARHGAP29 (Rho GTPase activating protein 29): Cleft lip/palate (ORPHA:199306, frequent)
- YY1 (YY1 transcription factor): Gabriele-de Vries syndrome (ORPHA:506358, frequent)
- RILPL1 (Rab interacting lysosomal protein like 1): Oculopharyngodistal myopathy (ORPHA:98897, frequent)
- ATP1A3 (ATPase Na+/K+ transporting subunit alpha 3): Alternating hemiplegia of childhood (ORPHA:2131, frequent)
- ADNP (activity dependent neuroprotector homeobox): Helsmoortel-Van der Aa syndrome (ORPHA:404448, frequent)
- CDH1 (cadherin 1): Cleft lip/palate (ORPHA:199306, frequent)
- LRP12 (LDL receptor related protein 12): Oculopharyngodistal myopathy (ORPHA:98897, frequent)
- NGLY1 (N-glycanase 1): congenital disorder of deglycosylation 1 (OMIM:615273, 2/2)
- TP63 (tumor protein p63): Cleft lip/palate (ORPHA:199306, frequent)
- GIPC1 (GIPC PDZ domain containing family member 1): Oculopharyngodistal myopathy (ORPHA:98897, frequent)
- BMP4 (bone morphogenetic protein 4): Cleft lip/palate (ORPHA:199306, frequent)
- GRHL3 (grainyhead like transcription factor 3): Cleft velum (ORPHA:99772, frequent)
- ASPA (aspartoacylase): Severe Canavan disease (ORPHA:314911, frequent)
- SLC2A1 (solute carrier family 2 member 1): Alternating hemiplegia of childhood (ORPHA:2131, frequent)
- SCUBE3 (signal peptide, CUB domain and EGF like domain containing 3): short stature, facial dysmorphism, and skeletal anomalies with or without cardiac anomalies 2 (OMIM:619184, 1/15)

Phenotype: Oral-pharyngeal dysphagia
Identifier: HP:0200136
Synonyms: Oral pharyngeal dysphagia; Oropharyngeal dysphagia
Parent terms: is a Dysphagia
